# PMC9879425-pone.0280989.s004.XLS-GSE26942 DOWN-The Downregulated Genes Of The GSE26942 Dataset

Organism: Homo sapiens
Source: Enrichr library Rummagene signatures
Set type: gene sets mined from supplementary tables of open-access papers
Resource: https://rummagene.com/

Labelled down (585):
DUOX1, AKR1B10, EEF1A2, AKR1C3, TSC22D3, OSBPL7, ANXA10, GSTA5, CLCNKA, CLIC6, SH3GL2, PIM2, SLC60A1, CYTIP, MICALL1, DGLUCY, NQO1, DISP1, GSTA1, VAMP2, AZGP1, ESRRG, DSC2, SLC28A2, CD79B,
UGCG, RAB17, MYO5B, SOX2, CHRM3, TMPRSS2, ENTREP1, FGG, SECISBP2L, RPS4X, KLK11, SPTSSB, PGA4, PLCXD1, VWA2, FUCA1, TMEM86B, FUT8, DNASE1L3, DPT, ACSS1, PMM1, CXCL17, REG3A, YWHAE,
RNASE1, ID4, TSC22D1, ECHDC2, SLC2A12, SLC9A1, AKR7A3, ANG, RBM47, KIF13B, PTGER2, LDHD, SGK1, PROM1, MAOA, CTSE, ZNF385B, APLP1, REG3G, KIAA1191, NTN4, SRPX, HBD, TBC1D14, GPRC5C,
CACHD1, PNPLA7, POSTN, ADA, KDM5D, DBT, MPC1, ALDOB, CYB5R1, EEIG1, AKR1B15, KCNJ16, PGC, LRMDA, FCGBP, PLPP3, KLF9, CD320, ST6GALNAC1, CXADR, CBX7, GSTA2, ETNPPL, HMGCS2, GHR,
FNDC3A, SSBP3, MAP3K5, AGR2, NOSTRIN, MUCL3, EIF1AY, COL9A2, CHP1, MLPH, SLCO2A1, ADHFE1, UQCRHL, SH2D5, PLCXD3, PLVAP, GPBP1, CLCNKB, IBTK, CKB, UGT2B28, F2RL1, ANKRD22, APOBEC2, CRACDL,
CD164, IGSF3, UBL3, WDR11, ARHGEF37, P2RX6, DGKD, PDILT, PTGR1, COBLL1, GOT1, ELMO3, FUT2BP, LRATD2, ENPP5, CCPG1, GGT6, UGT2B7, FBXL13, AKAP1, KLRB1, MECOM, GPX3, MT2A, OVOL2,
SULT2A1, REC8, IRF4, SORBS2, FOXA3, SPDEF, IGFALS, LYPD6B, GABARAPL3, CBS, CCDC121, TLE5, CDK12, CELA3A, ALDH3A1, ITM2A, PI4K2B, SLC9A7, ATP4A, SBSPON, CYP3A5, DNASE1, CA9, ALDH1A1, IMPA2,
ELMOD3, RIDA, RAMAC, HBB, COL4A6, CKMT2, SCGB2A1, SMIM11, STEAP3, CMTM4, MYRF, CXCL14, SC5D, CELA3B, TRIM2, HABP2, TCEA3, TNFRSF17, NECTIN3, FBP2, FGA, RAB26, NUCB2, NDRG1, CKM,
UGT2B15, STX19, SRSF11, ACSF2, PNPLA2, CD27, CAPN13, SOWAHA, NPY, FAM162A, ETFDH, SMIM24, GCNT1, CHGA, PLPP6, DUOXA2, PRDM1, AFF3, SUCLG2, MTSS1, PTPRN2, SACM1L, RAMACL, FBXW7, ADH1B,
AKR1C2, GATA5, CAPN9, JSRP1, ZBTB7C, RAB37, MCCC1, SCIN, TP53INP1, UBE2J1, ATP4B, NR2F2, OXCT1, KRT20, GPAT3, PIK3C2G, ALCAM, NRG4, FAM3D, PAQR8, TMEM171, SCTR, JCHAIN, ACAT1, CLDN18,
DHRS7, SLC22A23, TESC, SMPDL3A, ADH1C, ATXN7L3B, RNF128, KCNQ1, PHYH, ADH1A, ALDH5A1, TLE4, FABP5P3, RORC, SLC7A8, UQCRC2, NEDD4L, SDC4, SERPINA5, SEC11C, SLC26A9, LIFR, SLC12A2, MBIP, ORM2,
C5, MAMDC2, AKR7A2, KIT, GPT, ECI2, ME1, CCNG1, SELENBP1, BEX2, AFTPH, TENT5C, FUNDC1, DIAPH3, ELF3, ADRB2, ME3, LIPF, FMOD, SLC39A11, SLC44A4, ORM1, CYP2C18, HADH, CA4,
AMPD1, CYP2C19, SLC45A3, MGST1, SULT1C2, PTGS1, SH3BGRL2, CYB5A, EPN3, RCAN2, UGT2B4, SIDT2, PPARGC1A, UGT2B10, FAM107A, TMED6, PROM2, ID1, FAHD2B, KLF2, ACO1, PDK4, MST1, CCKBR, TXNL1,
SIGLEC16, ELL2, GCNT2, SLC9A4, ARHGDIG, ATOSA, HYAL1, TXNDC5, PPP1CB, SIGLEC11, MAL, DRD5, UGT2B17, LRRC17, ABCC5, SGPP2, GABARAPL2, HID1, TBC1D9, TMEM125, RGS5, GKN2, DENND11, FOXA1, CDK18,
FAR1, ANGPTL3, SCNN1B, TRIM50, ETFRF1, PLAT, RASIP1, KCNJ13, PTMA, CAPN8, PGA5, GOLM1, TRNP1, PXMP2, ATP11B, ATF7IP2, PPCS, PDIA2, ARL14, MAPK8IP3, FMO5, MRAP2, KLF4, GUCA2B, HIPK2,
DERL3, CPA2, SOX21, SELENOP, HPN, ENPP2, MUC1, RNASE4, COL4A5, EPB41L4B, AKR7L, FAM3B, GPT2, EIF2AK3, CHKA, DEPTOR, TCEAL9, PLCL2, SLC25A4, GABARAPL1, PAPSS1, PABPC4, FOLR1, LEPR, RAB27B,
ELAPOR1, SYNE2, TMEM97, ELOVL6, AKR1C4, POU2AF1, TDP2, CAMK1G, FUT2, SIGLEC10, FBP1, PIGR, CAT, KCNE2, CHRD, GSTA3, CGNL1, UNC5CL, CHIA, FAHD2A, AKR1C1, IRX2, KLF5, LRIG1, XBP1,
PLEKHH1, DNM3, NFE2L2, CD79A, PSCA, GHRL, CPE, MTURN, RAP1GAP, KIAA0319L, ADH7, LTF, SOSTDC1, PCCA, SSTR1, ISL1, EIF1AX, PPFIBP2, SLC2A10, IGFBP2, CYFIP2, STARD10, VSIG2, UQCRH, SNX24,
TM9SF3, SYTL1, ARHGAP18, XK, TSNAX, MYRIP, BNIP3, SCNN1A, DNER, REG1A, RAB5C, ITPKA, CIRBP, CYP2S1, ALDH6A1, PIP4K2C, SST, HPGD, NR3C2, INSIG1, UGT2B11, REG1B, MBNL3, VSIG1, CNTFR,
DNHD1, GPER1, HAS3, ETNK1, RGMB, ABCA8, HBA1, MT1X, SORD, DCXR, FABP5, BEX1, CHPT1, GC, PLA2G10, RAP1GAP2, MAP7D2, CD36, NKX6-2, PBX1, SLC4A2, BTBD3, RPRM, CPT2, FUT9,
GKN1, SH3YL1, GCLC, GSTO2, IQGAP2, VAV3, HDC, ATP2A3, TSPAN1, ADTRP, LCN2, PGA3, PRDM16, MUC6, AQP4, PTGER3, HMGCL, IRX3, RDH12, RASSF6, CDH2, GPBP1L1, RAB11FIP2, LDHB, ECHDC3,
REP15, MYO10, SEC24A, COQ8A, TFF1, MMP24, AADAC, TFF2, TM7SF2, NHSL3, MZB1, FLRT3, GLOD4, MST1L, XYLT2, HBA2, TNFSF11, ADAM28, CDC50B, SCGB2A2, VILL, CYP2C9, ANKMY2, UQCRC1, PIGN,
FAM107B, ODAM, FOXQ1, CA2, EDEM3, TPD52L1, PELI2, ARRDC4, RFLNA, CYSTM1, PDGFD, ENTPD5, FA2H, STX12, PLLP, FAM174B, BPIFB1, PTGDR2, SLC9A2, FUT1, FABP4, DHCR24, SCNN1G, CLDN23, DENND2B,
PERP, LRRC31, ALDH2, ACSM3, QSOX1, SPINK1, MRGPRD, ATP1B1, NNT, ACACB

Study: PMC9879425, GSE26942
